Organism: Mus musculus
Source: miEAA, GO Annotations indirect mature

microRNAs (13):
mmu-miR-340-5p, mmu-miR-425-5p, mmu-miR-34b-5p, mmu-miR-9-5p, mmu-miR-3065-5p, mmu-miR-1192, mmu-miR-15a-5p, mmu-miR-155-5p, mmu-miR-495-3p, mmu-miR-136-5p, mmu-miR-362-5p, mmu-miR-223-3p, mmu-miR-146a-5p

microRNA set: cAMP-dependent protein kinase regulator activity (GO:0008603)
